increased lumbar vertebrae number
Mus musculus, Mouse Genome Informatics, Mammalian Phenotype annotations of single-gene genotypes

increased number of the six bony segments of the spine located anterior to the sacral vertebrae and posterior to the thoracic vertebrae

Identifier: MP:0004650
Synonyms: increased number of lumbar vertebrae
Parent terms: is a increased presacral vertebrae number; is a abnormal lumbar vertebrae morphology

Genes whose perturbation gives this phenotype (5):
- Hoxa11 (homeobox A11): Hoxa11<tm1Ssp>/Hoxa11<tm1Ssp> PMID:7902826; Hoxa11<tm1Ssp>/Hoxa11<+> PMID:9250683; Hoxa11<tm1Mrc>/Hoxa11<tm1Mrc> PMID:12217321
- Dbf (doublefoot): Dbf/Dbf<+> PMID:9062079
- Rpl24 (ribosomal protein L24): Rpl24<Bst>/Rpl24<+> PMID:15289434
- Gdf11 (growth differentiation factor 11): Gdf11<tm1Sjl>/Gdf11<tm1Sjl> PMID:19298661
- Hoxd11 (homeobox D11): Hoxd11<tm2.1Ddu>/Hoxd11<tm2.1Ddu> PMID:9250683; Hoxd11<tm2Ddu>/Hoxd11<tm2Ddu> PMID:9250683; Hoxd11<tm1Ipc>/Hoxd11<tm2Ddu> PMID:9250683; 2 more
